Organism: Homo sapiens
Source: Rat Genome Database disease ontology annotations
Evidence codes: EXP inferred from experiment; IAGP association of genotype and phenotype

Genes annotated directly (1):
- SAMD9 (sterile alpha motif domain containing 9): EXP from CTD; IAGP from ClinVar; IAGP from OMIM; 4 more

Disease: normophosphatemic familial tumoral calcinosis
A calcinosis that is characterized by massive periarticular, and seldom visceral, deposition of calcified tumors.
Identifier: DOID:0080170
Synonyms: NFTC; tumoral calcinosis with normophosphatemia
Parent terms: is a calcinosis
